Set: Hearing Impairment
Species: Homo sapiens
Database: Harmonizome dataset DisGeNET Gene-Phenotype Associations
Description: A decreased magnitude of the sensory perception of sound. (Human Phenotype Ontology, HP_0000365)
Link: https://www.disgenet.org/browser/0/1/0/C1384666
Set type: phenotype
Association: gene-phenotype associations curated from genetic association studies
Measurement: genetic association by data aggregation from genome-wide association and other genetic association studies

Genes (715):
PEX1, MTHFD1, CDC6, NDUFS7, RPE65, CTNNB1, ADGRV1, CD69, TERT, SLC17A8, B3GLCT, DVL3, FANCE, TMC1, LRAT, CLCN7, NAT2, NDUFA9, COLEC10, TRRAP, ITGB6, MCTP2, COL4A4, SMAD4, GPC4,
FHL5, BAG3, PARN, UCP3, ERCC5, SLC33A1, PDE5A, TACO1, GJB6, USB1, NT5E, CCDC28B, TBX1, SMPX, S1PR2, BEAN1, SNAI2, NDUFAF4, HIVEP1, CTC1, ATP8B1, P2RX2, NUS1, SF3B4, PQBP1,
LMX1B, CREB3L1, ROM1, VAC14, NDUFA13, CYP2A6, POLR2F, TPRN, TCIRG1, COCH, IFT27, USH1C, PCLO, ARID1A, TMIE, NSUN2, TGFA, NDUFS1, FSHR, RNF135, NDUFS2, FANCG, OTOGL, TNFRSF11A, GSTP1,
PTEN, EPO, NDUFS4, CD40LG, TWNK, RET, POGZ, GLB1, CD5L, RD3, GJB2, PAX9, BBS4, GJA1, IGF1, TCF12, DNAH1, LY6E, SMARCA4, PDZD7, GATA2, SH2D6, HPGDS, COL11A1, PDE9A,
WNT5A, NXN, XRCC2, SRY, FOXRED1, TPO, MAD2L2, RTEL1, KCNC3, FGF3, CREBBP, NEFL, BUB1, NDUFB8, CKB, SLC52A2, STAT3, THG1L, ACTG1, SERPINB6, SC5D, KCNE1, TPRKB, WBP2, MSTO1,
PIEZO1, MTR, PMP22, TBX4, ATXN3, IFT172, CARS2, PEPD, SMIM12, ZIC1, PTPRQ, ANAPC15, UGT1A1, TK2, ACVR1, SMC3, GRM7, CEP57, KARS1, MET, TECTA, MAF, FZD2, MARVELD2, CHST3,
EBP, RAD51, OTOA, FCGR1A, TBX15, BCS1L, COLEC11, EYA1, BCL2L1, LRP4, LRP5, GSN, PEX13, NLRP3, LMNB2, PLOD1, BDNF, DIAPH1, RPS6KA3, SLC19A3, ACSM3, OTUD6B, EP300, GJB1, PNPLA1,
PPP1CB, PCDH15, COL11A2, TGM1, BBS1, TBX22, OPA1, SALL4, TRPV4, PAX3, EHD3, FANCF, TMPRSS3, SPATA7, COQ7, POU3F4, UCN, CFAP418, CKMT1B, ASPA, WDPCP, NDUFS3, SLC6A11, CDH23, DSPP,
FDXR, GAA, FABP2, NPHP1, SRP72, GNAI3, NDUFAF3, BBS5, SLC6A13, PIGA, KMT2D, PCARE, COG1, CISD2, OTOG, IDS, CD164, CRX, DARS2, RFT1, ADCY1, SH3TC2, MYH14, ARL2, ROR2,
LRP2, TRAPPC4, GALNS, CDKL5, ATN1, PIGO, CABP2, TELO2, POLG2, MYO7A, ANKH, KRAS, SERPINA1, ABHD5, ZNF469, GRHL2, OTOF, BUB3, GALC, COL1A2, ALOX12B, PUF60, INTU, POMGNT1, MPZ,
KCNJ10, KCNJ11, GSTT1, BCOR, FLCN, DTD1, CRB1, SCD, CDC14A, USH1G, REM1, SOD1, GUSB, FANCA, ERCC3, RBM10, PRDM5, SDHD, SOX10, LMNB1, PDLIM5, ABCC8, IL10, DPF2, GRXCR1,
PLA2G6, LEMD3, GCK, SOX4, ABHD12, CLRN1, PNPT1, ASXL1, PAX2, RAI1, EHD2, POLR3A, MN1, KLKB1, AMMECR1, SLC26A4, ALOXE3, FLNC, USP9X, SEMA3E, LHX1, FXN, BUB1B, KDM6A, FANCM,
DDX11, RASA1, BMP15, AHSG, IQCB1, CAPG, SON, ALMS1, SLC25A21, SDCCAG8, FANCD2, PTCRA, ARSL, TTR, MASP1, TBC1D24, MYO6, LCA5, CHD7, UCP1, DHX30, TTC8, PHF6, STXBP1, CD226,
FGFR2, FGFR1, BAK1, NTNG1, IFT140, FOXI1, WFS1, SIN3A, CCDC50, PTGDS, MTFMT, PDX1, GDF3, PPP1R15B, ABCD1, BBS7, MSX1, KLHL7, UBE2T, GUCY2D, TLR4, MT-ND4, SHOC2, GPRASP2, PORCN,
MYO3A, LETM1, COL4A5, NMNAT1, GBA2, COG7, SNAP91, LOXHD1, THRB, NFIX, HSD17B4, SCO2, DNMT1, ZBTB20, POMT1, ALG11, PLCB4, STAG2, NUP107, USP45, SMARCE1, DVL1, KCNE5, AKT1, TSPEAR,
DACT1, MYCN, SALL1, IQGAP2, HARS1, EDN1, FLNA, ORC4, MYH3, TFAP2A, CEACAM16, NDUFA2, SIRT1, ESPN, EHMT1, BEST1, MEOX1, CDK8, DHCR7, BBS9, LZTFL1, SMARCC2, BIRC5, GNS, BBIP1,
LIPT1, PALB2, SMARCB1, ILDR1, ADA, MSRB3, CDT1, GCH1, PDE4D, ALB, AIFM1, COL4A6, NDUFS8, GABBR2, WAC, IFRD1, F11, PIGL, IDUA, PRKAR1A, REV3L, TRIP13, SLC26A2, NDUFAF2, ANTXR1,
BBS2, LMNA, RUNX2, CDK20, HNF4A, GMNN, NOP10, TWIST1, ARSB, EPS8L2, SKP1, USH2A, FOXO3, TINF2, CLDN14, CHCHD10, YME1L1, MYH9, MTAP, HNRNPK, ARL6, KAT6B, SLX4, BPNT2, BTD,
BBS10, WHRN, COXFA4, GJC3, MYO15A, MYO1A, HBB, FKBP14, MECP2, NELFA, NOP56, TWIST2, ATXN2, ESRRB, ANKRD11, GIPC1, NHP2, SLC29A3, RRM2B, IMPDH1, TGFB1, TULP1, PRKCG, ECHS1, CNTNAP1,
RMND1, KIT, VPS37A, GATA3, CRYM, GJB3, RPL11, NRXN1, BCL2, ZMPSTE24, ATP2B2, CERS3, PJVK, KLLN, FUCA1, PIK3C2A, WRAP53, KDSR, RNASEH1, ABCA12, FGFR3, ERCC4, RAB3GAP2, NDUFB11, UBE2A,
NAGLU, ACE, CTSA, COL9A3, NDUFAF6, NSD2, TJP2, TNFRSF11B, EHD1, LMX1A, NDUFA10, STAMBP, FLI1, KIF5A, ERCC6, FANCI, INS, IDH2, PIGV, TIMM8A, LRTOMT, LIG4, MITF, NTF3, SLC25A4,
L2HGDH, COQ8A, AP1S2, SGSH, GIPC3, CACNA2D2, SNX10, RDH12, UCP2, BRCA2, ORC1, MTO1, ERCC2, CRP, SOX11, SEC23B, RPGR, SUMF1, SDHC, PHEX, ACTB, COL1A1, MTHFR, ZFP57, DKC1,
PRPS1, TGFB3, SOX2, C10orf105, PSMC3IP, VPS11, FOXG1, SLC26A5, KCNJ13, GLI3, COX7B, FMR1, RFWD3, NAA10, TRIM32, TBL1XR1, ETS1, EHF, APOE, ADIPOQ, OAT, EDN3, KYNU, GJB4, SDHA,
HCCS, FANCB, PGAP2, ITM2B, RAD51C, DDX3X, IL1B, ORC6, SIX1, KCNQ4, GSTM1, PIK3CA, ELMOD3, EXOSC8, MT-CO1, PLAGL1, SH3PXD2B, BRIP1, PHIP, MYH6, GNAS, EDNRB, BSND, CDC45, DMD,
DCAF17, TFAP2B, UROD, RDX, ARID1B, SDHB, BBS12, MCPH1, GDF6, TRAPPC12, BCAP31, POU4F3, GSDME, SPIDR, PCYT1A, PET100, MRPS22, SOX9, GSTM3, PYCR2, FIG4, ARC, NALCN, MBTPS2, APC,
MT-ATP8, MGP, NDUFV1, STAT1, SLC26A11, OFD1, CIB2, PDHA1, COL2A1, SOST, ACSL4, MED12, CNTNAP2, GBA1, SLC26A3, RECQL4, PDE1C, AIPL1, ABCB6, TAF1, MYD88, PEX6, TNFSF11, ATP6V1B1, HGSNAT,
TP63, EYA4, HOXA1, BACE1, COX15, EHD4, SIX5, PLXND1, PITX2, ARID2, BTK, AP1S1, CHD4, LHFPL5, NIPAL4, HEXA, MKS1, NDRG1, NOTCH2, NDUFAF5, RPGRIP1, NAGA, PLOD3, CALCA, AK2,
FOXC1, CERT1, PTH1R, STRC, BRAF, GPC3, NDUFV2, TRIOBP, COL10A1, MKKS, FANCL, TNC, RSPO1, SHANK3, COL4A3, ADCYAP1, SURF1, CEP290, MANBA, DIABLO, POLG, STUB1, COL7A1, PLS1, HNF1B,
NDUFA12, SLC39A8, PIEZO2, HSPD1, MORC2, CHST14, FANCC, MT-ATP6, CACNA1D, KCNQ1, NR5A1, BRCA1, G6PC3, PEX11B, NARS2
